Disease: congenital diarrhea
Species: Caenorhabditis elegans
Database: Alliance of Genome Resources disease annotations
Description: A diarrhea that is characterized by frequent loose or liquid bowel movements where the disease is present from birth.
Identifier: DOID:0060774
Parent terms: is a physical disorder; is a diarrhea
Child terms with annotated genes: congenital secretory chloride diarrhea 1 (2); microvillus inclusion disease (2); congenital secretory sodium diarrhea 8 (4); congenital diarrhea 7 with exudative enteropathy (1); congenital malabsorptive diarrhea 4 (1); congenital diarrhea 6 (6)
Evidence codes: IEA electronic annotation

Associated genes (5):
- acs-13 (Long-chain-fatty-acid--CoA ligase): implicated via orthology, IEA based on ACSL5 (Hsa)
- acs-5 (Long-chain-fatty-acid--CoA ligase): implicated via orthology, IEA based on ACSL5 (Hsa)
- cwn-2 (Protein Wnt-2): implicated via orthology, IEA based on WNT2B (Hsa)
- grwd-1 (Glutamate-rich WD repeat-containing protein 1): implicated via orthology, IEA based on GRWD1 (Hsa), grwd1 (Dre)
- unc-64 (Syntaxin-1A homolog): implicated via orthology, IEA based on STX3 (Hsa)

Further genes annotated to more specific terms (16):
nhx-6, gcy-20, mboa-2, gcy-22, nhx-9, cdc-42, ngn-1, gcy-3, sulp-7, nhx-3, gcy-2, sulp-8, hum-2, nhx-2, gcy-14, gcy-1
